Gout
Homo sapiens, miEAA, MNDR precursor

microRNAs (541):
hsa-mir-513b hsa-mir-301b hsa-mir-1266 hsa-mir-378b hsa-mir-548b hsa-mir-1285-2 hsa-mir-617 hsa-mir-323b hsa-mir-448 hsa-mir-640 hsa-mir-451b hsa-mir-1290 hsa-mir-616 hsa-mir-15a hsa-mir-514a-3 hsa-mir-320a hsa-mir-449c hsa-mir-103b-1 hsa-mir-516a-1 hsa-mir-144 hsa-mir-153-1 hsa-mir-633 hsa-mir-485 hsa-mir-548a-2 hsa-mir-1293
hsa-mir-370 hsa-mir-590 hsa-mir-675 hsa-mir-1297 hsa-mir-1302-8 hsa-mir-371a hsa-mir-18a hsa-mir-661 hsa-mir-542 hsa-mir-450b hsa-mir-539 hsa-mir-658 hsa-mir-944 hsa-mir-181a-2 hsa-mir-1249 hsa-mir-215 hsa-mir-564 hsa-mir-302a hsa-mir-569 hsa-mir-3151 hsa-mir-208a hsa-mir-518e hsa-mir-378h hsa-let-7i hsa-mir-520d
hsa-mir-1302-3 hsa-mir-320d-1 hsa-mir-103a-2 hsa-mir-526b hsa-mir-16-2 hsa-mir-492 hsa-mir-602 hsa-mir-149 hsa-mir-30c-1 hsa-mir-526a-2 hsa-mir-18b hsa-mir-297 hsa-mir-1471 hsa-mir-520e hsa-mir-600 hsa-mir-1299 hsa-mir-378g hsa-mir-329-2 hsa-mir-518a-2 hsa-mir-34a hsa-mir-1256 hsa-mir-593 hsa-mir-125a hsa-mir-941-3 hsa-mir-195
hsa-mir-452 hsa-mir-132 hsa-mir-550a-2 hsa-mir-301a hsa-mir-497 hsa-mir-885 hsa-mir-202 hsa-mir-103b-2 hsa-mir-181c hsa-mir-942 hsa-mir-1245b hsa-mir-409 hsa-mir-638 hsa-mir-622 hsa-mir-1287 hsa-mir-376c hsa-mir-619 hsa-mir-325 hsa-mir-19a hsa-mir-181a-1 hsa-mir-1260a hsa-mir-140 hsa-mir-147b hsa-mir-502 hsa-mir-323a
hsa-mir-34c hsa-mir-24-1 hsa-mir-450a-2 hsa-mir-151b hsa-mir-302d hsa-let-7f-1 hsa-mir-96 hsa-mir-552 hsa-mir-23b hsa-mir-146b hsa-mir-378f hsa-mir-136 hsa-mir-129-1 hsa-mir-550a-1 hsa-mir-324 hsa-let-7d hsa-mir-208b hsa-mir-214 hsa-mir-517a hsa-mir-518f hsa-mir-521-2 hsa-mir-193a hsa-mir-630 hsa-let-7c hsa-mir-1286
hsa-mir-100 hsa-mir-873 hsa-mir-129-2 hsa-mir-223 hsa-mir-1271 hsa-mir-302e hsa-mir-92b hsa-mir-657 hsa-mir-130a hsa-mir-498 hsa-mir-520h hsa-mir-150 hsa-mir-101-2 hsa-mir-138-2 hsa-mir-141 hsa-mir-499a hsa-mir-30a hsa-mir-10a hsa-mir-621 hsa-mir-152 hsa-mir-571 hsa-mir-181b-2 hsa-mir-330 hsa-mir-3179-3 hsa-mir-1207
hsa-mir-29c hsa-mir-221 hsa-mir-29b-1 hsa-mir-3179-1 hsa-mir-1285-1 hsa-mir-504 hsa-mir-33b hsa-mir-190a hsa-mir-320c-2 hsa-mir-135b hsa-mir-550b-2 hsa-mir-105-2 hsa-mir-7-2 hsa-mir-369 hsa-mir-21 hsa-mir-922 hsa-mir-342 hsa-mir-1-2 hsa-mir-378i hsa-mir-182 hsa-mir-520a hsa-mir-190b hsa-mir-548a-3 hsa-mir-3179-2 hsa-mir-217
hsa-mir-625 hsa-mir-384 hsa-mir-1302-2 hsa-mir-211 hsa-mir-124-2 hsa-mir-148b hsa-mir-9-1 hsa-mir-516b-2 hsa-mir-1909 hsa-mir-1302-1 hsa-mir-378e hsa-mir-1233-2 hsa-mir-647 hsa-mir-519b hsa-mir-142 hsa-mir-335 hsa-mir-30e hsa-mir-589 hsa-mir-95 hsa-mir-194-1 hsa-mir-133b hsa-mir-557 hsa-mir-222 hsa-mir-1302-6 hsa-mir-212
hsa-mir-1296 hsa-mir-567 hsa-mir-194-2 hsa-mir-513a-1 hsa-mir-106a hsa-mir-632 hsa-mir-376a-1 hsa-mir-143 hsa-mir-550a-3 hsa-mir-933 hsa-mir-302c hsa-mir-422a hsa-mir-130b hsa-mir-941-1 hsa-mir-668 hsa-mir-1302-4 hsa-mir-196a-2 hsa-mir-548d-1 hsa-mir-505 hsa-mir-199a-1 hsa-mir-516a-2 hsa-mir-199b hsa-mir-122 hsa-mir-544a hsa-mir-198
hsa-mir-133a-2 hsa-mir-192 hsa-mir-147a hsa-mir-601 hsa-mir-23a hsa-mir-1234 hsa-mir-574 hsa-mir-425 hsa-mir-489 hsa-mir-938 hsa-mir-1236 hsa-mir-500a hsa-mir-449a hsa-mir-340 hsa-mir-545 hsa-mir-1247 hsa-mir-510 hsa-mir-148a hsa-mir-9-3 hsa-mir-432 hsa-mir-577 hsa-mir-345 hsa-mir-26b hsa-mir-376a-2 hsa-mir-611
hsa-mir-1228 hsa-mir-9-2 hsa-mir-518a-1 hsa-mir-519e hsa-mir-610 hsa-mir-299 hsa-mir-300 hsa-mir-575 hsa-mir-1972-1 hsa-mir-329-1 hsa-mir-1227 hsa-mir-550b-1 hsa-mir-15b hsa-mir-608 hsa-mir-107 hsa-mir-372 hsa-mir-375 hsa-mir-652 hsa-mir-3196 hsa-mir-339 hsa-mir-605 hsa-mir-648 hsa-mir-1179 hsa-mir-2355 hsa-mir-548c
hsa-mir-584 hsa-mir-655 hsa-mir-365b hsa-mir-383 hsa-mir-127 hsa-mir-520c hsa-mir-200c hsa-mir-183 hsa-mir-30b hsa-let-7e hsa-mir-509-3 hsa-mir-3130-1 hsa-mir-1275 hsa-mir-204 hsa-mir-524 hsa-mir-744 hsa-mir-320c-1 hsa-mir-515-2 hsa-mir-185 hsa-mir-629 hsa-mir-191 hsa-mir-646 hsa-mir-592 hsa-mir-30d hsa-mir-454
hsa-mir-296 hsa-let-7g hsa-mir-941-4 hsa-mir-320d-2 hsa-mir-128-1 hsa-mir-139 hsa-mir-1233-1 hsa-mir-659 hsa-mir-636 hsa-mir-337 hsa-mir-199a-2 hsa-mir-365a hsa-mir-509-1 hsa-mir-627 hsa-mir-760 hsa-mir-516b-1 hsa-mir-298 hsa-mir-507 hsa-mir-378d-1 hsa-mir-551a hsa-mir-20a hsa-mir-614 hsa-mir-662 hsa-mir-603 hsa-mir-99a
hsa-mir-599 hsa-mir-338 hsa-mir-26a-2 hsa-mir-326 hsa-mir-197 hsa-mir-612 hsa-mir-181d hsa-mir-135a-2 hsa-mir-624 hsa-mir-582 hsa-mir-3186 hsa-mir-302b hsa-mir-7-3 hsa-mir-26a-1 hsa-mir-570 hsa-mir-99b hsa-mir-30c-2 hsa-mir-196b hsa-mir-711 hsa-mir-32 hsa-mir-519a-2 hsa-mir-591 hsa-mir-3163 hsa-mir-671 hsa-mir-137
hsa-mir-19b-2 hsa-mir-1915 hsa-mir-544b hsa-mir-361 hsa-mir-146a hsa-mir-650 hsa-mir-433 hsa-mir-216b hsa-mir-424 hsa-mir-1301 hsa-mir-512-1 hsa-mir-495 hsa-mir-494 hsa-mir-27a hsa-mir-572 hsa-mir-346 hsa-mir-17 hsa-mir-1303 hsa-mir-1184-1 hsa-mir-1258 hsa-mir-1305 hsa-mir-25 hsa-mir-302f hsa-mir-548d-2 hsa-mir-196a-1
hsa-mir-767 hsa-mir-218-1 hsa-mir-615 hsa-mir-24-2 hsa-mir-320b-2 hsa-mir-124-3 hsa-mir-501 hsa-mir-596 hsa-mir-519d hsa-mir-28 hsa-mir-520f hsa-mir-487b hsa-mir-378c hsa-mir-1322 hsa-mir-29b-2 hsa-mir-490 hsa-mir-517c hsa-mir-3940 hsa-mir-642a hsa-mir-595 hsa-mir-128-2 hsa-mir-376b hsa-mir-1246 hsa-mir-410 hsa-mir-518c
hsa-mir-7-1 hsa-mir-491 hsa-mir-487a hsa-mir-708 hsa-mir-583 hsa-mir-124-1 hsa-mir-1229 hsa-mir-642b hsa-mir-598 hsa-mir-200b hsa-mir-874 hsa-mir-509-2 hsa-mir-367 hsa-mir-411 hsa-mir-1302-5 hsa-mir-381 hsa-mir-513c hsa-mir-635 hsa-mir-224 hsa-mir-483 hsa-mir-106b hsa-mir-421 hsa-mir-203a hsa-mir-506 hsa-mir-637
hsa-mir-455 hsa-mir-515-1 hsa-mir-363 hsa-mir-184 hsa-mir-328 hsa-mir-210 hsa-mir-508 hsa-mir-205 hsa-mir-518b hsa-mir-1302-7 hsa-mir-3130-2 hsa-let-7a-1 hsa-mir-2110 hsa-mir-206 hsa-mir-92a-1 hsa-mir-1273c hsa-mir-628 hsa-mir-521-1 hsa-mir-187 hsa-mir-499b hsa-mir-532 hsa-mir-186 hsa-mir-522 hsa-mir-105-1 hsa-mir-382
hsa-mir-431 hsa-mir-103a-1 hsa-mir-526a-1 hsa-mir-769 hsa-mir-500b hsa-mir-16-1 hsa-mir-486-1 hsa-mir-22 hsa-mir-19b-1 hsa-mir-765 hsa-mir-377 hsa-mir-1-1 hsa-mir-153-2 hsa-mir-935 hsa-mir-34b hsa-mir-548a-1 hsa-mir-181b-1 hsa-mir-101-1 hsa-mir-3148 hsa-mir-145 hsa-let-7a-2 hsa-mir-503 hsa-mir-31 hsa-mir-320b-1 hsa-mir-216a
hsa-mir-93 hsa-mir-1181 hsa-mir-134 hsa-mir-512-2 hsa-mir-519c hsa-mir-663a hsa-mir-484 hsa-mir-450a-1 hsa-mir-151a hsa-mir-1180 hsa-mir-29a hsa-mir-663b hsa-mir-520g hsa-mir-125b-1 hsa-mir-154 hsa-mir-511 hsa-mir-451a hsa-mir-378a hsa-mir-193b hsa-mir-519a-1 hsa-let-7b hsa-mir-766 hsa-mir-2861 hsa-mir-488 hsa-mir-126
hsa-mir-660 hsa-mir-561 hsa-mir-218-2 hsa-mir-513a-2 hsa-mir-98 hsa-mir-331 hsa-mir-449b hsa-mir-1183 hsa-mir-423 hsa-let-7a-3 hsa-mir-373 hsa-mir-20b hsa-mir-1827 hsa-mir-33a hsa-mir-200a hsa-mir-374b hsa-mir-664a hsa-mir-758 hsa-mir-10b hsa-let-7f-2 hsa-mir-374a hsa-mir-188 hsa-mir-1224 hsa-mir-514a-2 hsa-mir-379
hsa-mir-520b hsa-mir-125b-2 hsa-mir-135a-1 hsa-mir-654 hsa-mir-493 hsa-mir-378d-2 hsa-mir-641 hsa-mir-155 hsa-mir-362 hsa-mir-133a-1 hsa-mir-138-1 hsa-mir-514a-1 hsa-mir-523 hsa-mir-525 hsa-mir-92a-2 hsa-mir-27b
